# histone H3K9 deacetylase activity, NAD-dependent

Organism: Macaca mulatta
Source: Gene Ontology annotations
Aspect: molecular function
Evidence codes: IBA biological aspect of ancestor; IEA electronic annotation

Catalysis of the reaction: histone H3 N6-acetyl-L-lysine (position 9) + NAD+ + H2O = histone H3 L-lysine (position 9) + 2''-O-acetyl-ADP-D-ribose + nicotinamide. This reaction transfers an acetyl group attached to a lysine residue in H3K9 to NAD, producing nicotinamide.

Genes annotated directly (2):
- SIRT1 (sirtuin 1): enables, IBA; IEA
- SIRT6 (sirtuin 6): enables, IBA; IEA

Identifier: GO:0046969
Synonyms: NAD-dependent H3-K9 histone deacetylase activity; NAD-dependent histone deacetylase activity (H3-K9 specific); NAD-dependent histone H3K9 deacetylase activity
Parent terms: is a histone deacetylase activity, NAD-dependent; is a histone H3K deacetylase activity
